Organism: Rattus norvegicus
Source: Gene Ontology annotations
Aspect: molecular function
Evidence codes: IBA biological aspect of ancestor; IMP mutant phenotype; IPI physical interaction; ISO sequence orthology; TAS traceable author statement

Genes annotated directly (5):
- Gh1 (growth hormone 1): enables, ISO
- Hsd17b7 (hydroxysteroid (17-beta) dehydrogenase 7): enables, IPI with Prlr PMID:8663045
- Prl: enables, TAS PMID:11751614; IBA
- Prl3d4: enables, IMP PMID:8822264; IBA
- Prlh: enables, TAS PMID:12619141

Genes annotated directly: enables, IBA (16):
- Prl2b1
- Prl8a7
- Prl5a1
- Prl7b1
- Prl3b1
- Prl2a1
- Prl8a9
- Prl4a1
- Prl7a3
- Prl8a4
- Prl3c1
- Prl8a5
- Prl6a1
- Prl7d1
- Prl3d1l1
- Prl7c1

GO term: prolactin receptor binding
Binding to a prolactin receptor.
Identifier: GO:0005148
Parent terms: is a cytokine receptor binding
